Organism: Homo sapiens
Source: Enrichr library Rummagene transcription factors
Set type: gene sets mined from supplementary tables of open-access papers
Resource: https://rummagene.com/

Genes (46):
ACAA1, ACRBP, ANKRD13A, ATF7IP2, CALHM6, CAMKK2, CHI3L1, CPEB2, CSTA, DUSP10, FAM151A, FERMT3, FES, FSD1L, GAB2, GAB4, GCNT2, GLUL, GPR35, GPX3, H3C13, H3C14, H3C15, HK2, IL4R,
IQSEC1, ITSN1, LGALS12, MYBPHL, PLXNC1, PPP3R1, PSD, PTPRO, RABGAP1L, RTN4, SLC11A2, SLC18A1, SPATA32, STARD10, TAOK3, TECPR2, TMED7, TMED7-TICAM2, TMEM205, TMTC2, VPS54

Gene list: PMC8020666-pnas.2015855118.sd09.xlsx-LPS 4 Human DRSG lowerRes-Hg Gene Id IRF6
Study: PMC8020666
